Disease: acute myeloid leukemia (part 2 of 3)
Species: Homo sapiens
Database: Rat Genome Database disease ontology annotations
Description: A myeloid leukemia that is characterized by the rapid growth of abnormal white blood cells that accumulate in the bone marrow and interfere with the production of normal blood cells.
Identifier: DOID:9119
Synonyms: acute myeloblastic leukaemia; acute myeloblastic leukemia; acute myeloblastic leukemias; Acute Myelocytic Leukemia; Acute Myelocytic Leukemias; acute myelogenous leukaemia
Parent terms: is a myeloid leukemia
Child terms with annotated genes: acute promyelocytic leukemia (63); childhood acute myeloid leukemia (1); acute erythroid leukemia (13); acute myelomonocytic leukemia (7); acute megakaryocytic leukemia (25); acute monocytic leukemia (3); Familial Platelet Disorder with Associated Myeloid Malignancy (4); Therapy-related Acute Myeloid Leukemia (4); Familial Erythroleukemia (1); Monosomy 7 Myelodysplasia and Leukemia Syndrome (2)
Evidence codes: EXP inferred from experiment; IAGP association of genotype and phenotype; IDA direct assay; IEP expression pattern; IMP mutant phenotype; ISO sequence orthology; ISS sequence or structural similarity; TAS traceable author statement

Genes annotated directly, continued:
- NUP93: IAGP from ClinVar; IAGP from ClinVar PMID:25741868
- NUP98: EXP from CTD PMID:21441929
- NUS1: IAGP from ClinVar PMID:28492532
- OSBPL2: IAGP from ClinVar PMID:24033266
- P3H1: IAGP from ClinVar PMID:25741868
- PACS1: IAGP from ClinVar PMID:25741868
- PAX6: IAGP from ClinVar PMID:17576681
- PC: IAGP from ClinVar PMID:28492532
- PDCD1: treatment, ISO PMID:26712908
- PDE4B: EXP from CTD PMID:17330099
- PDGFRA: IAGP from ClinVar PMID:20169295
- PDGFRB: IAGP from ClinVar; IAGP from ClinVar PMID:25741868
- PDHA1: IAGP from ClinVar PMID:25741868
- PEX1: IAGP from ClinVar PMID:25741868
- PEX12: IAGP from ClinVar PMID:15542397
- PGAP1: IAGP from ClinVar; IAGP from ClinVar PMID:24784135; IAGP from ClinVar PMID:25741868
- PGM2: IAGP from ClinVar; IAGP from ClinVar PMID:25741868
- PHF6: IAGP from ClinVar | severity, IAGP PMID:31186809
- PHGDH: IAGP from ClinVar PMID:25741868
- PHKA2: IAGP from ClinVar; IAGP from ClinVar PMID:17689125
- PHYH: IAGP from ClinVar; IAGP from ClinVar PMID:14974078
- PICALM: EXP from CTD; IAGP from ClinVar; IAGP from OMIM; 1 more | susceptibility, IAGP PMID:12461747
- PIEZO1: IAGP from ClinVar; IAGP from ClinVar PMID:25741868
- PIGA: IAGP from ClinVar PMID:10087994
- PIGN: IAGP from ClinVar; IAGP from ClinVar PMID:25741868
- PIK3CD: IAGP from ClinVar; IAGP from ClinVar PMID:25741868
- PIM2: EXP from CTD PMID:19458359
- PLA2G4A (phospholipase A2 group IVA): IAGP from ClinVar; IAGP from ClinVar PMID:25741868
- PLCB1: severity, IEP PMID:20516454
- PMS2: IAGP from ClinVar PMID:28492532
- POLE: IAGP from ClinVar PMID:25741868
- POLR3A: IAGP from ClinVar; IAGP from ClinVar PMID:16199547; IAGP from ClinVar PMID:25741868
- POMT1: IAGP from ClinVar PMID:18414213
- POT1: IAGP from ClinVar; IAGP from ClinVar PMID:25741868
- POU4F1: EXP from CTD PMID:18206229
- PRAME: IEP PMID:20376794
- PREPL: IAGP from ClinVar; IAGP from ClinVar PMID:25741868
- PRKG1: IAGP from ClinVar PMID:25741868
- PSIP1: EXP from CTD PMID:17330099
- PTGS1: IAGP from ClinVar PMID:25741868
- PTPN11: EXP from CTD PMID:27992414
- PTPRC: IAGP from ClinVar; IAGP from ClinVar PMID:25741868
- PTPRO: IAGP from ClinVar; IAGP from ClinVar PMID:25741868
- PTS: IAGP from ClinVar PMID:28492532
- PVR: EXP from CTD PMID:29855615; IAGP from ClinVar
- PXDN (peroxidasin): EXP from CTD PMID:17330099
- PYGL: IAGP from ClinVar PMID:25741868
- PYGM: IAGP from ClinVar PMID:25741868
- RAB27A (RAB27A, member RAS oncogene family): IAGP from ClinVar PMID:25741868
- RAB3GAP2: IAGP from ClinVar PMID:25741868
- RAC2 (Rac family small GTPase 2): EXP from CTD PMID:35331739
- RAC3: EXP from CTD PMID:35331739
- RANBP2: IAGP from ClinVar; IAGP from ClinVar PMID:28492532
- RARS2: IAGP from ClinVar PMID:25741868
- RASGRP1: EXP from CTD PMID:21441929
- RASGRP2: IAGP from ClinVar PMID:19064721
- RB1: IAGP from ClinVar; IAGP from ClinVar PMID:25741868
- RECQL4 (RecQ like helicase 4): IAGP from ClinVar PMID:17576681
- RFWD3: IAGP from ClinVar PMID:28492532
- RGS2: EXP from CTD PMID:17330099
- RIPOR2: IAGP from ClinVar; IAGP from ClinVar PMID:28492532
- RNASEH2C: IAGP from ClinVar PMID:25500883
- RNF13: IAGP from ClinVar PMID:17576681
- RPGR: IAGP from ClinVar PMID:24033266
- RPL22: IAGP from ClinVar PMID:22976955
- RTN2: IAGP from ClinVar PMID:25741868
- RUBCN: IAGP from ClinVar; IAGP from ClinVar PMID:25741868
- RUNX1: EXP from CTD PMID:18206229; IAGP from ClinVar; IAGP from OMIM; 12 more | disease progression, IAGP PMID:12760263; IAGP PMID:19808697
- RUNX1-AS1: IAGP from ClinVar PMID:10508512
- RUNX1T1: EXP from CTD PMID:18206229; IAGP from ClinVar
- RUNX3: EXP from CTD PMID:18206229
- RYR2: IAGP from ClinVar PMID:25741868
- S100A10: EXP from CTD PMID:17330099
- S100A8 (S100 calcium binding protein A8): EXP from CTD PMID:21971985
- SACS: IAGP from ClinVar PMID:19779133
- SAMHD1: severity, IMP PMID:30474474
- SBDS: IAGP from ClinVar PMID:12496757
- SBF2: IAGP from ClinVar; IAGP from ClinVar PMID:25741868
- SCARB1: IAGP from ClinVar; IAGP from ClinVar PMID:25741868
- SCN8A: IAGP from ClinVar PMID:25741868
- SDHA: IAGP from ClinVar; IAGP from ClinVar PMID:25741868
- SEC23B: IAGP from ClinVar; IAGP from ClinVar PMID:26522472
- SEC24D: IAGP from ClinVar PMID:25741868
- SEPTIN9: EXP from CTD PMID:10339604; IAGP from ClinVar
- SERPINA1: IAGP from ClinVar PMID:24033266
- SERPINH1: IAGP from ClinVar PMID:25741868
- SETD2: IAGP from ClinVar; IAGP from ClinVar PMID:24509477; IAGP from ClinVar PMID:25741868
- SF3B1: IAGP from ClinVar; IAGP from ClinVar PMID:25741868
- SGK1 (serum/glucocorticoid regulated kinase 1): EXP from CTD PMID:17330099; IAGP from ClinVar
- SGPL1: IAGP from ClinVar; IAGP from ClinVar PMID:25741868
- SH3BP2: IAGP from ClinVar PMID:28492532
- SH3GL1: EXP from CTD; IAGP from OMIM
- SIK1: IAGP from ClinVar; IAGP from ClinVar PMID:25741868
- SIL1: IAGP from ClinVar PMID:25741868
- SLC17A5: IAGP from ClinVar; IAGP from ClinVar PMID:25741868
- SLC3A1: IAGP from ClinVar; IAGP from ClinVar PMID:25741868
- SLC6A6 (solute carrier family 6 member 6): EXP from CTD PMID:40369079; IAGP from ClinVar
- SNX10: IAGP from ClinVar PMID:25741868
- SNX14: IAGP from ClinVar; IAGP from ClinVar PMID:25741868
- SOCS1: IDA PMID:12759928
- SOD2: IEP PMID:1596865 | disease progression, IAGP PMID:16769586
- SOS1: IAGP from ClinVar PMID:10675333; IAGP from ClinVar PMID:24033266
- SP110: IAGP from ClinVar PMID:25741868
- SPAG1: IAGP from ClinVar; IAGP from ClinVar PMID:25741868
- SPARC: EXP from CTD PMID:18206229
- SPG11: IAGP from ClinVar; IAGP from ClinVar PMID:19466474
- SPG7: IAGP from ClinVar PMID:16534102
- SPI1 (Spi-1 proto-oncogene): EXP from CTD PMID:26237430; ISS from MouseDO
- SPRY4: EXP from CTD PMID:25822087
- SRSF2: severity, IAGP PMID:22431577
- SRSF4: IEP PMID:22722453
- STAT1: IAGP from ClinVar; IAGP from ClinVar PMID:25741868
- STAT2: IAGP from ClinVar PMID:28492532
- STAT3: EXP from CTD PMID:19796711
- STIM1: IAGP from ClinVar PMID:25741868
- STING1: IAGP from ClinVar; IAGP from ClinVar PMID:25741868
- STRC: IAGP from ClinVar PMID:24033266
- SVIL: EXP from CTD PMID:17330099
- SYNE1: IAGP from ClinVar; IAGP from ClinVar PMID:25401298; IAGP from ClinVar PMID:25741868
- SYNGR1 (synaptogyrin 1): EXP from CTD PMID:17330099
- SYNJ1: IAGP from ClinVar PMID:25741868
- SYT2: IAGP from ClinVar PMID:25741868
- SZT2: IAGP from ClinVar; IAGP from ClinVar PMID:25741868
- TAF13: IAGP from ClinVar PMID:25741868
- TALDO1: IAGP from ClinVar PMID:25741868
- TCEA2: EXP from CTD PMID:17330099
- TCN2: IEP PMID:1059479
- TDP1: IAGP from ClinVar PMID:25741868
- TERT: EXP from CTD; IAGP from OMIM; IAGP from ClinVar PMID:15814878; 9 more | disease progression, IEP PMID:23826993
- TET2 (tet methylcytosine dioxygenase 2): IAGP PMID:23389918 | disease progression, IEP PMID:25200248
- TFG: IAGP from ClinVar; IAGP from ClinVar PMID:25741868
- TFPI2: IAGP PMID:22052167
- TFR2: disease progression, IEP PMID:15015967
- TGDS: IAGP from ClinVar; IAGP from ClinVar PMID:28492532
- TGFB1: IAGP from ClinVar; IAGP from ClinVar PMID:25741868
- TGFBR1: IAGP from ClinVar PMID:25741868
- THADA: IAGP from ClinVar; IAGP from ClinVar PMID:25741868
- TLR7: IAGP from ClinVar PMID:25741868
- TMEM126A: IAGP from ClinVar PMID:25741868
- TNFAIP3: IAGP from ClinVar; IAGP from ClinVar PMID:25741868
- TNFSF10: EXP from CTD PMID:12780785; IAGP from ClinVar
- TNFSF8: EXP from CTD PMID:10512160
- TNFSF9: IEP PMID:11564827
- TP53: IAGP from ClinVar; IAGP from ClinVar PMID:10432928; IAGP from ClinVar PMID:10864200; 12 more | disease progression, IAGP PMID:24836762; IEP PMID:25412846 | treatment, IAGP PMID:25573287
- TRAPPC11: IAGP from ClinVar; IAGP from ClinVar PMID:17576681
- TRAPPC9: IAGP from ClinVar; IAGP from ClinVar PMID:25741868
- TRH: EXP from CTD PMID:18206229
- TRIO: EXP from CTD PMID:18206229; IAGP from ClinVar
- TRIP11: IAGP from ClinVar; IAGP from ClinVar PMID:25741868
- TSC1: IAGP from ClinVar; IAGP from ClinVar PMID:25741868
- TSC2: EXP from CTD PMID:19250671
- TTN: IAGP from ClinVar; IAGP from ClinVar PMID:22335739; IAGP from ClinVar PMID:23861362
- TUBB2A: EXP from CTD PMID:17330099
- TXNRD2: IAGP from ClinVar PMID:16199547
- TYMS: susceptibility, IAGP PMID:18774170
- UBR4: IAGP from ClinVar; IAGP from ClinVar PMID:25741868; IAGP from ClinVar PMID:28492532
- USP18: IAGP from ClinVar PMID:25741868
- UTP4: IAGP from ClinVar; IAGP from ClinVar PMID:28492532
- VARS2: IAGP from ClinVar PMID:28492532
- VEGFA (vascular endothelial growth factor A): disease progression, IAGP PMID:17983459
- VHL: IAGP from ClinVar PMID:17024664
- VOPP1: EXP from CTD PMID:18206229
- VPS13A: IAGP from ClinVar; IAGP from ClinVar PMID:25741868
- VPS13B: IAGP from ClinVar; IAGP from ClinVar PMID:16648375; IAGP from ClinVar PMID:19006247
- VPS45: IAGP from ClinVar PMID:25741868
- VSIG4: EXP from CTD PMID:18206229
- WAC (WW domain containing adaptor with coiled-coil): IAGP from ClinVar PMID:25741868
- WASHC5: IAGP from ClinVar; IAGP from ClinVar PMID:25741868
- WDR36: IAGP from ClinVar; IAGP from ClinVar PMID:28492532
- WDR37: IAGP from ClinVar PMID:25741868
- WNK1: IAGP from ClinVar; IAGP from ClinVar PMID:25741868
- WT1: EXP from CTD PMID:19822134; IAGP from ClinVar; IAGP from ClinVar PMID:18559874; 1 more
- XPC: IAGP from ClinVar; IAGP from ClinVar PMID:18414213; IAGP from ClinVar PMID:25741868
- ZBTB7A: EXP from CTD PMID:27798625
- ZCCHC8: IAGP from ClinVar; IAGP from ClinVar PMID:25741868
- ZEB2: IAGP from ClinVar; IAGP from ClinVar PMID:28492532
- ZFP91 (ZFP91 zinc finger protein, atypical E3 ubiquitin ligase): ISO PMID:12738986
- ZFYVE26: IAGP from ClinVar; IAGP from ClinVar PMID:25741868
- ZFYVE27: IAGP from ClinVar PMID:16826525
- ZRSR2: IAGP PMID:25550361; IAGP PMID:32027246

Genes annotated directly: IAGP from ClinVar (4503):
A4GNT, AACS, AADAT, AAK1, AARS1, AASDH, AATF, ABAT, ABCA10, ABCA13, ABCA5, ABCA6, ABCA7, ABCA8, ABCB10, ABCB4, ABCC1, ABCF1, ABCF3, ABCG1, ABHD1, ABHD10, ABHD12B, ABHD18, ABHD2,
ABI1, ABL2, ABO, ABR, ABRA, ABT1, ABTB1, AC092118.1, ACACA, ACACB, ACADM, ACADSB, ACADVL, ACAP2, ACER3, ACIN1, ACKR2, ACO1, ACOX1, ACOX2, ACOX3, ACRBP, ACSBG1, ACSL1, ACSL3,
ACSL4, ACSL5, ACSS1, ACSS3, ACTB, ACTL6A, ACTN1-DT, ACTN2, ACTR10, ACTR3, ACTR3C, ACTR5, ACTR6, ACTRT3, ACVR1C, ACVR2A, ADA, ADAM10, ADAM17, ADAM19, ADAM22, ADAM23, ADAM32, ADAMTS13, ADAMTS3,
ADARB1, ADARB2, ADAT1, ADCK1, ADCK5, ADCY8, ADD1, ADD3, ADGB, ADGRA2, ADGRA3, ADGRD1, ADGRE1, ADGRE2, ADGRE3, ADGRF3, ADGRG1, ADGRG2, ADGRG3, ADGRG5, ADGRL3, ADGRV1, ADI1, ADIPOR2, ADORA2A-AS1,
ADPGK, ADRA1D, ADSL, ADSS2, AEBP1, AEBP2, AFF1, AFF2, AFF3, AFG1L, AFG2B, AFMID, AFTPH, AGBL5, AGER, AGFG1, AGFG2, AGGF1, AGL, AGMAT, AGMO, AGO1, AGO2, AGO4, AGPAT3,
AGPAT5, AGPS, AGTPBP1, AHCTF1, AHCYL2, AHI1, AHR, AIFM2, AIM2, AIMP1, AIRIM, AJAP1, AJUBA, AK4, AKAP10, AKAP11, AKAP13, AKAP4, AKAP8L, AKNA, AKNAD1, AKR1C2, AKR1C4, AKR1E2, AKT3,
AL022069.3, AL109918.1, ALAS1, ALCAM, ALDH16A1, ALDH18A1, ALDH1L2, ALDH3B1, ALDH5A1, ALG10B, ALG11, ALG12, ALG13, ALG5, ALKAL1, ALKBH1, ALLC, ALMS1, ALOX15B, ALOX5, ALOX5AP, ALPK1, ALS2, ALYREF, AMDHD1,
AMOTL1, AMZ1, ANAPC4, ANAPC5, ANAPC7, ANGPT1, ANK2, ANK3, ANKAR, ANKDD1A, ANKDD1B, ANKFY1, ANKH, ANKIB1, ANKLE2, ANKMY1, ANKRD11, ANKRD12, ANKRD13A, ANKRD13B, ANKRD13C, ANKRD13D, ANKRD16, ANKRD18A, ANKRD18B,
ANKRD22, ANKRD27, ANKRD28, ANKRD31, ANKRD36, ANKRD36B, ANKRD44, ANKRD46, ANKRD52, ANKRD55, ANKS1B, ANKS4B, ANKZF1, ANLN, ANO3, ANO6, ANO8, ANO9, ANPEP, ANTXR2, ANTXRL, ANXA10, ANXA13, AOC2, AP1B1,
AP1G1, AP1S2, AP2A1, AP3B1, AP3M2, AP3S1, APAF1, APBA2, APBB2, APC, APEX1, APH1A, APH1B, APLF, APLP1, APOBEC2, APOBEC3D, APOL2, APOLD1, APPL1, APPL2, AQP4-AS1, AQR, ARAF, ARAP2,
ARB2A, AREL1, ARF1, ARFGAP2, ARFGAP3, ARFGEF1, ARFIP1, ARGFX, ARGLU1, ARHGAP1, ARHGAP10, ARHGAP15, ARHGAP20, ARHGAP21, ARHGAP22, ARHGAP23, ARHGAP25, ARHGAP26, ARHGAP32, ARHGAP33, ARHGAP4, ARHGAP44, ARHGAP6, ARHGEF10, ARHGEF11,
ARHGEF12, ARHGEF17, ARHGEF2, ARHGEF26-AS1, ARHGEF28, ARHGEF3, ARHGEF40, ARHGEF6, ARHGEF7, ARID1B, ARID2, ARID4B, ARID5B, ARIH2, ARK2C, ARK2N, ARL1, ARL5B, ARL6, ARMC8, ARMC9, ARMCX4, ARMH3, ARMH4, ARNT2,
ARPC2, ARPP21, ARRB1, ARRDC3, ARRDC4, ARSD, ARSG, ASAH1, ASAP1, ASB13, ASB2, ASB7, ASCC3, ASH1L, ASH2L, ASIC4, ASPG, ASTL, ASTN2, ATAD2, ATAD2B, ATAD3A, ATAD5, ATE1, ATF1,
ATF6, ATF7IP, ATG10, ATG12, ATG13, ATG16L1, ATG2A, ATG2B, ATG3, ATG4C, ATG7, ATG9A, ATL2, ATOSA, ATP10A, ATP10B, ATP11B, ATP13A3, ATP1B2, ATP23, ATP2A2, ATP2B1, ATP2B2, ATP2B4, ATP2C1,
ATP5F1A, ATP5MJ, ATP6V0B, ATP6V1C1, ATP7A, ATP8B1, ATP8B2, ATP8B4, ATP9A, ATP9B, ATR, ATRNL1, ATRX, ATXN1, ATXN10, ATXN1L, ATXN2, ATXN2L, ATXN3, ATXN7, ATXN7L1, AUH, AURKB, AVIL, B3GALNT1,
B3GLCT, B3GNT7, BABAM1, BABAM2, BACE1, BACE2, BACH1, BAG4, BAG5, BAG6, BAIAP2, BAMBI, BANF1, BANK1, BANP, BAP1, BARX2, BASP1, BAZ1A, BAZ1B, BAZ2A, BAZ2B, BBS1, BBS4, BBS5,
BBX, BCAS3, BCAT1, BCKDHB, BCL2L12, BCL2L13, BCL3, BCL9, BCO2, BCOR, BCR, BDH2, BDP1, BEND2, BEND3, BEST1, BICC1, BICRAL, BID, BIRC3, BIRC6, BLMH, BLTP1, BLTP2, BLTP3A,
BLTP3B, BLZF1, BMAL1, BMF, BMP1, BMP2K, BMP5, BMPR2, BMS1, BNC2, BNIP1, BNIP5, BOD1, BOD1L1, BOLA3-DT, BORCS5, BPHL, BPIFB4, BPIFC, BPTF, BRAP, BRCA1, BRCA2, BRD1, BRD10,
BRD3, BRD8, BRD9, BRF1, BRIP1, BROX, BRS3, BSG, BSND, BST1, BTAF1, BTBD2, BTBD7, BTBD8, BTN2A2, BTN3A1, BTN3A2, BTN3A3, BTRC, BUB1, BUD13, BZW1, BZW2, C10orf143, C11orf68,
C12orf57, C14orf93, C16orf54, C17orf75, C18orf54, C1orf159, C1orf35, C20orf203, C21orf58, C21orf91, C2CD5, C2orf69, C2orf74-DT, C2orf76, C3orf22, C3orf70, C5, C5orf22, C5orf24, C5orf63, C6orf89, C8G, C8orf74, C9orf152, C9orf153,
C9orf43, CA11, CA13, CA14, CAAP1, CAB39L, CABIN1, CABLES1, CACNA1A, CACNA1C, CACNA1I, CACNA2D1, CACNA2D3, CACNA2D4, CACNG1, CACUL1, CAD, CADM2, CADM3, CALB2, CALCR, CALN1, CALU, CAMK4, CAMKMT,
CAMTA2, CAND1, CANX, CAP1, CAPN14, CAPN15, CAPN3, CAPN7, CAPNS1, CAPRIN1, CAPS2, CAPZA2, CAPZB, CARD8, CARM1, CARMIL1, CARMIL3, CARS1, CASC3, CASD1, CASK, CASP3, CASP9, CASQ2, CAST,
CATSPER2, CATSPERD, CAV3, CBLB, CBLC, CBLN2, CBS, CBX4, CBX5, CCDC102A, CCDC120, CCDC126, CCDC134, CCDC14, CCDC141, CCDC146, CCDC154, CCDC159, CCDC163, CCDC171, CCDC172, CCDC174, CCDC18, CCDC186, CCDC188,
CCDC191, CCDC197, CCDC22, CCDC28A, CCDC3, CCDC47, CCDC6, CCDC61, CCDC66, CCDC7, CCDC73, CCDC78, CCDC81, CCDC82, CCDC85A, CCDC88A, CCDC9, CCDC91, CCDC93, CCDC9B, CCHCR1, CCL17, CCL22, CCNB1IP1, CCND3,
CCNDBP1, CCNG1, CCNH, CCNJL, CCNL2, CCNYL1, CCR6, CCR8, CCS, CCSER2, CCT2, CCT3, CCT8, CCZ1B, CD109, CD151, CD180, CD200R1, CD22, CD226, CD276, CD2AP, CD300A, CD38, CD3G,
CD4, CD47, CD55, CD59, CD68, CD7, CD83, CD8B, CD96, CD99, CD99L2, CDADC1, CDC20, CDC25A, CDC27, CDC37L1, CDC40, CDC42BPA, CDC42BPB, CDC42BPG, CDC45, CDC5L, CDC6, CDC73, CDCA2,
CDCP1, CDH10, CDH13, CDH17, CDH2, CDH23, CDH24, CDH26, CDHR2, CDHR5, CDK1, CDK12, CDK14, CDK17, CDK2, CDK5, CDK5R1, CDK8, CDKAL1, CDKL5, CDKN2B-AS1, CDKN2C, CDRT15, CDYL, CEACAM21,
CEACAM4, CEACAMP10, CECR2, CELA2B, CELF1, CELF5, CENPE, CENPF, CENPH, CENPI, CENPL, CENPQ, CEP112, CEP120, CEP131, CEP135, CEP152, CEP170B, CEP192, CEP250, CEP295, CEP350, CEP41, CEP57, CEP78,
CEP83, CEP85L, CEP89, CEP97, CEPT1, CERCAM, CERK, CERS6-AS1, CES2, CFAP20DC, CFAP251, CFAP263, CFAP43, CFAP46, CFAP52, CFAP58, CFAP65, CFAP68, CFAP70, CGGBP1, CGREF1, CGRRF1, CHAF1B, CHAMP1, CHASERR,
CHCHD3, CHD2, CHD4, CHD5, CHD7, CHD8, CHD9, CHEK1, CHGA, CHM, CHMP2B, CHN1, CHN2, CHRAC1, CHRNA10, CHRNB2, CIAO2B, CIC, CIMAP1A, CIMAP2, CIMIP2B, CIP2A, CIT, CITED2, CIZ1,
CLASP1, CLASP2, CLASRP, CLC, CLCN3, CLCN4, CLCN6, CLCN7, CLDN6, CLEC12A, CLEC16A, CLEC17A, CLEC2A, CLEC2D, CLEC3A, CLEC4D, CLEC4F, CLEC7A, CLEC9A, CLHC1, CLINT1, CLIP2, CLN3, CLNK, CLPTM1,
CLTC, CLTRN, CLUH, CMAS, CMBL, CMIP, CMKLR1, CMPK2, CMTM2, CNBP, CNDP2, CNEP1R1, CNIH4, CNOT1, CNOT10, CNOT2, CNOT4, CNOT6, CNST, CNTLN, CNTRL, COA1, COA6, COA8, COG1,
COG2, COG5, COL11A2, COL14A1, COL17A1, COL19A1, COL23A1, COL24A1, COL25A1, COL4A4, COL5A1, COL5A3, COL6A5, COLEC11, COLGALT2, COLQ, COP1, COPA, COQ10B, COQ2, CORO1C, CORO2A, COTL1, COX14, COX18,
CPA4, CPAP, CPD, CPEB2, CPEB3, CPEB4, CPED1, CPNE2, CPNE7, CPNE8, CPNE9, CPOX, CPSF2, CPSF6, CPZ, CR1, CR2, CRACD, CRADD, CRCP, CREB3L4, CRELD1, CRELD2, CRISPLD1, CRNKL1,
CROCC, CRPPA, CRTC3, CRYBA1, CRYBG1, CRYBG2, CRYGS, CRYZ, CRYZL1, CSAD, CSDE1, CSGALNACT1, CSMD1, CSMD3, CSNK1A1, CSNK1G1, CSRP1, CSTF2, CSTF3, CSTF3-DT, CTC1, CTDNEP1, CTDSP2, CTDSPL2, CTH,
CTNNA3, CTNNAL1, CTNNBL1, CTPS1, CTSB, CTSO, CUL1, CUL2, CUL5, CUL7, CUL9, CUX1, CWC15, CWC22, CWF19L2, CX3CR1, CXorf58, CYB5B, CYB5R1, CYB5R3, CYBB, CYBRD1, CYFIP1, CYP11B2, CYP1B1-AS1,
CYP20A1, CYP2A6, CYP2E1, CYP2S1, CYP4F12, CYP4F2, CYP4F22, CYP4F3, CYTH2, CZIB, DAAM1, DAGLB, DAO, DAPP1, DARS1, DARS2, DAXX, DBF4, DBF4B, DBR1, DCAF11, DCAF16, DCAF8, DCAKD, DCBLD2,
DCDC1, DCLK2, DCLRE1A, DCP1A, DCP1B, DCP2, DCTD, DCTN2, DCTN4, DCTN5, DCUN1D3, DCUN1D5, DCXR, DDAH1, DDO, DDRGK1, DDX1, DDX11-AS1, DDX18, DDX19A-DT, DDX20, DDX21, DDX27, DDX4, DDX43,
DDX46, DDX47, DDX49, DDX5, DDX51, DDX54, DDX55, DDX59, DDX6, DECR2, DEF8, DEGS1, DEK, DELE1, DENND11, DENND3, DENND4C, DENND5A, DENND5B, DEPDC1, DEPTOR, DERA, DGAT2, DGCR2, DGCR8,
DGKA, DGKB, DGKD, DGKG, DGKH, DGKQ, DGKZ, DHDH, DHFR, DHRS4L2, DHRS9, DHRSX, DHX32, DHX33, DHX34, DHX35, DHX36, DHX37, DHX38, DHX57, DHX8, DHX9, DIAPH2, DIMT1, DIP2A,
DIP2B, DIP2C, DLC1, DLEU7-AS1, DLG2, DLG4, DLG5, DLGAP5, DLK2, DMC1, DMD, DMTF1, DMTN, DMXL1, DNAAF10, DNAAF5, DNAAF9, DNAH1, DNAH10, DNAH12, DNAH14, DNAH17, DNAH2, DNAH3, DNAH6,
DNAI7, DNAJA2, DNAJA3, DNAJA4, DNAJB14, DNAJB6, DNAJC1, DNAJC10, DNAJC15, DNAJC16, DNAJC27, DNAJC27-AS1, DNAJC3, DNAL1, DNASE1, DNASE2B, DNER, DNHD1, DNM1L, DNPH1, DNTTIP1, DOC2B, DOCK1, DOCK10, DOCK11,
DOCK2, DOCK3, DOCK4, DOCK5, DOCK9, DOK3, DONSON, DOP1A, DOP1B, DPH2, DPH3, DPP10, DPP8, DPPA4, DPY19L1, DPY19L2, DPY19L3, DPY19L4, DPYSL2, DR1, DRAM1, DRC12, DRC2, DRC5, DRC7,
DRC8, DRICH1, DROSHA, DRP2, DSC2, DSCAM, DSTYK, DTNA, DTNB, DTNBP1, DTWD1, DTWD2, DTX3L, DUS3L, DUSP10, DUSP11, DUSP12, DUSP14, DUSP16, DUSP19, DUSP22, DUSP7, DYM, DYNC1H1, DYNC1I2,
DYNC1LI1, DYNC2H1, DYNC2I1, DYNLRB1, DYNLT3, DYNLT5, DZANK1, DZIP1, DZIP3, E2F1, E2F5, E2F7, EAF1, EAPP, EBAG9, EBF3, EBP, ECD, ECH1, ECI1, ECPAS, ECT2L, EDA2R, EDARADD, EDC3,
EDEM3, EDF1, EDIL3, EEA1, EED, EEF1AKMT1, EEF1D, EFCAB12, EFCAB13, EFCAB14, EFCAB6, EFCAB7, EFCC1, EFHC1, EFHC2, EFHD2, EFL1, EFR3A, EFTUD2, EGLN1, EHBP1, EHBP1L1, EHHADH, EHMT1, EIF1AD,
EIF1B, EIF2AK2, EIF2AK4, EIF3A, EIF3B, EIF3D, EIF3E, EIF3F, EIF3H, EIF3K, EIF4A2, EIF4E, EIF4ENIF1, EIF4G1, EIF4G3, EIF4H, EIF5, ELAC2, ELANE, ELAVL1, ELK1, ELL3, ELMO1, ELMOD1, ELMOD2,
ELOA, ELOC, ELOVL5, ELOVL6, ELOVL7, ELP1, ELP3, EMC8, EMID1, EMILIN2, EML2, EML3, EML4, EML6, EMSY, EMX2OS, ENAM, ENDOV, ENGASE, ENO1, ENPEP, ENPP2, ENTHD1, ENTPD2, ENTPD4,
ENTPD5, ENTPD6, ENTPD7, ENTPD8, ENTR1, EOMES, EP300, EP400, EPB41L2, EPB41L4A, EPCAM, EPHA1, EPHA4, EPHB2, EPHB4, EPHB6, EPHX4, EPRS1, EPS15, EPS8L1, EPSTI1, ERAP1, ERBB2, ERBB4, ERC1,
ERCC4, ERCC6L2, ERCC6L2-AS1, ERCC8, EREG, ERGIC3, ERICH6, ERICH6B, ERLIN1, ERN1, ERO1A, ERO1B, ERP27, ERVK13-1, ESPNL, ESR1, ESR2, ESYT2, ETAA1, ETFBKMT, ETFRF1, ETS1, ETV3, ETV5, EVC2,
EVI5, EVI5L, EVPLL, EWSR1, EXD3, EXOC1, EXOC2, EXOC3, EXOC5, EXOC6B, EXOSC5, EXOSC7, EXOSC8, EXT2, EXTL3, EYA3, EYA4, EZH1, FAABTP, FAAH, FAAH2, FAAP100, FAF2, FAH, FAM110B,
FAM111A, FAM114A1, FAM117B, FAM13A, FAM13A-AS1, FAM13B, FAM149B1, FAM153A, FAM162A, FAM169A, FAM174B, FAM182B, FAM184A, FAM193B, FAM201A, FAM204A, FAM20A, FAM20C, FAM234A, FAM53B, FAM76B, FANCI, FANCL, FANCM, FARP2,
FARSB, FAXC, FBH1, FBL, FBN1, FBN3, FBRSL1, FBXL12, FBXL16, FBXL17, FBXL18, FBXL2, FBXL20, FBXO11, FBXO25, FBXO28, FBXO33, FBXO41, FBXO44, FBXO46, FBXO7, FBXO9, FCER1G, FCGR2B, FCGR2C,
FCGR3A, FCHO1, FCHO2, FCHSD2, FCN1, FCRL1, FCRL4, FDFT1, FDX1, FECH, FER, FER1L5, FERMT1, FES, FEZ1, FGD1, FGD2, FGD4, FGF17, FGFBP2, FGFR1OP2, FGFR4, FGL1, FHAD1, FHIP1B,
FHIP2A, FHOD3, FICD, FIGNL1, FILIP1, FIP1L1, FIRRM, FKBP15, FKBP5, FKBP9, FKTN, FLAD1, FLJ40194, FLNA, FLNB, FLT1, FLT4, FLYWCH2, FMN1, FMN2, FMNL2, FN3KRP, FNBP1, FNBP4, FNDC1,
FNDC11, FNDC3A, FNDC3B, FNDC7, FNIP1, FNIP2, FOCAD, FOXJ3, FOXK2, FOXN2, FOXN3, FOXRED1, FOXRED2, FPGS, FRAS1, FREM3, FREY1, FRG1, FRMD3, FRMD4B, FRMD5, FRMD8, FRY, FRYL, FSCN3,
FSD1L, FSD2, FTO, FUNDC1, FUS, FUT8, FXR1, FXR2, FXYD7, FYRD1, FYTTD1, FZD3, FZD5, FZD6, G3BP1, G6PC1, GAB3, GABBR1, GABPB1, GABRA4, GABRB2, GABRR2, GAD1, GADD45A, GALK2,
GALNT14, GALNT2, GAN, GANAB, GANC, GARIN1A, GARIN5B, GARNL3, GARS1, GART, GAS2, GAS7, GATAD2B, GATB, GBE1, GBF1, GBP1, GBP3, GBP4, GCC2, GCDH, GCH1, GCLC, GCN1, GCNT1,
GCSAML, GCSH, GDAP2, GDPD4, GDPD5, GEMIN2, GEMIN5, GFM1, GFM2, GFOD2, GFPT1, GGA1, GGA2, GGA3, GHITM, GIGYF1, GIGYF2, GINS1, GIPC2, GIT2, GK, GK5, GKAP1, GLIPR1, GLIPR2,
GLOD4, GLRA3, GLRX, GLRX3, GLS, GLUL, GM2A, GMCL1, GMDS, GMEB1, GMPR, GMPR2, GNA13, GNAI3, GNAS, GNAT2, GNB2, GNB4, GNB5, GNE, GNG7, GNGT2, GNL3, GNL3L, GNPDA1,
GNPTAB, GNS, GOLGA2, GOLGA3, GOLGA4, GOLM2, GOLT1B, GORASP1, GOSR1, GOT1, GP6, GPA33, GPAM, GPATCH11, GPATCH2, GPATCH2L, GPATCH8, GPBP1, GPC3, GPCPD1, GPD2, GPHN, GPLD1, GPR107, GPR108,
GPR132, GPR143, GPR155, GPR156, GPR176, GPR180, GPR35, GPR61, GPR68, GPS1, GPSM1, GPSM2, GRB10, GRB2, GREB1, GREB1L, GRID2, GRIK1, GRIK5, GRIN2C, GRIN3B, GRIP1, GRK1, GRK2, GRK3,
GRK4, GSAP, GSDMB, GSK3B, GSTCD, GSTM3, GTF2A1, GTF2F2, GTF2H1, GTF2H3, GTF3C1, GTF3C3, GTF3C5, GTPBP1, GTPBP10, GTPBP2, GTPBP4, GUCA1C, GUCD1, GUCY1A1, GUK1, GXYLT1, GYG1, GYS2, H1-8,
H6PD, HACD1, HACL1, HADHB, HAGH, HAMP, HAPLN3, HAS2, HAT1, HAUS1, HAUS2, HAUS5, HAUS7, HBP1, HBS1L, HCCS, HCFC1, HCFC2, HCK, HCLS1, HCP5, HDAC10, HDAC2, HDAC4, HDAC9,
HDC, HDLBP, HEATR1, HEATR3, HEATR4, HEATR5A, HEATR5B, HECTD1, HECTD4, HEG1, HEMGN, HENMT1, HEPACAM2, HEPHL1, HERC1, HERC2, HERC3, HERC4, HERC6, HERPUD1, HES7, HEXD, HEY2, HFM1, HGS,
HHLA1, HIF1AN, HINT3, HIP1, HIP1R, HIPK1, HIPK2, HIPK3, HIVEP2, HIVEP3, HK2, HK3, HLA-A, HLA-C, HLA-DMB, HLA-DOB, HLA-DPA1, HLA-DPB1, HLA-DQA1, HLA-DRB1, HLA-DRB5, HLA-E, HLA-F-AS1, HLA-G, HLTF,
HMBOX1, HMCN1, HMG20A, HMGA2, HMGCLL1, HMGXB3, HMMR, HNRNPA3, HNRNPDL, HNRNPL, HNRNPLL, HNRNPM, HNRNPUL1, HOMER1, HOPX, HORMAD1, HOTAIRM1, HOXA1, HOXB3, HPF1, HPGDS, HPN-AS1, HRH4, HS1BP3, HSCB
